Organism: Homo sapiens
Source: Harmonizome dataset GeneRIF Biological Term Annotations
Set type: biological term
Association: gene-biological term associations from literature-supported statements describing functions of genes
Measurement: association by literature curation

Genes (16):
DCUN1D1, FAF1, MARK3, NBR1, NXF1, RAD23A, RAD23B, RIGI, RNF31, SQSTM1, TP53, UBAC1, UBE2K, UBQLN1, UBQLN2, UBQLN4

Gene set: uba
